Gene list: BLVRA
Species: Homo sapiens
Database: Harmonizome dataset PhosphoSitePlus Substrates of Kinases
Description: biliverdin reductase A. The protein encoded by this gene belongs to the biliverdin reductase family, members of which catalyze the conversion of biliverdin to bilirubin in the presence of NADPH or NADH. Mutations in this gene are associated with hyperbiliverdinemia. Alternatively spliced transcript variants have been found for this gene. [provided by RefSeq, Dec 2011] (NCBI Entrez Gene Database, 644)
Link: http://www.ncbi.nlm.nih.gov/gene/644
Set type: kinase
Association: substrate-kinase associations from low-throughput or high-throughput phosphoproteomics data
Measurement: association by data aggregation

Genes (2):
BLVRA PRKCB
